# sulfisoxazole

Organism: Homo sapiens
Source: DSigDB
Evidence: approved drug, ChEMBL activity

Targets (1):
- TSHR (thyroid stimulating hormone receptor): Potency 12589.3 nM
